# Endothelial cell, Uterine cervix, Female Genital Tract

Organism: Mus musculus
Source: CellMarker 2.0
Tissue: Uterine cervix
Condition: Female Genital Tract

Marker genes (2):
- Pecam1 (platelet/endothelial cell adhesion molecule 1): experiment (PMID 33462395)
- Vwf (Von Willebrand factor): experiment (PMID 33462395)

Cell Ontology: CL:0000115
Papers: Opposing Wnt signals regulate cervical squamocolumnar homeostasis and emergence of metaplasia. Nature cell biology 2021 (PMID 33462395)
